Gene set: Renal Insufficiency, Chronic
Species: Homo sapiens
Database: Harmonizome dataset HuGE Navigator Gene-Phenotype Associations
Set type: phenotype
Association: gene-phenotype associations by automated GWAS curation
Measurement: genetic association by text-mining

Genes (164):
ABCA1, ABCA4, ABCB1, ABCC6, ABCC8, ABCG8, ACE, ACTN4, ADD1, ADIPOQ, ADRB2, AGER, AGT, AGTR1, AKAP10, AKR1B1, ALPK1, ANXA5, APOA5, APOB, APOC3, APOE, APOL1, APOL3, ATP2B1,
BCHE, BLK, C3, CARD11, CASR, CAT, CCL11, CCL2, CCN2, CCR5, CD40LG, CETP, CFHR5, COL3A1, COL4A1, COL4A3, COL4A4, COL4A5, COMT, CPB2, CST3, CTSG, CX3CR1, CYBA, CYP11B2,
CYP1A1, DDAH2, DRD1, DRD2, DRD3, DRD4, EDN1, ELN, ENPP1, F3, FABP2, FAM78B, FGB, FOXC2, FTO, GCK, GCKR, GCLM, GFPT2, GHSR, GJA4, GNB3, GPX1, GRHL2, GSTM1,
GSTT1, HBB, HFE, HLA-A, HLA-B, HLA-DRB1, HMOX1, HNRNPUL1, HSPA8, IL10, IL1A, IL1B, IL1RN, IL6, IRAK1, IRF5, ITGAM, ITGB2, KCNMB1, KL, LDLR, LIMK1, LIPC, LRP2, LRP8,
LTA4H, MGP, MMP1, MMP12, MMP3, MMP9, MOK, MTHFR, MTR, MTRR, MYH9, NOS3, NPY, OR13G1, ORAI1, P2RY12, PALB2, PALLD, PARP1, PAX4, PCK1, PDE4D, PDX1, PECAM1, PMS2,
PON1, PPARG, PPARGC1A, PPP1R3A, PSMA6, PTGIS, PTGS1, PTGS2, REN, RETN, ROBO2, ROS1, SELE, SERPINE1, SH2B3, SHROOM3, SLC13A3, SOD2, SREBF1, SREBF2, STAT4, TGFB1, THBS2, TIMP1, TMPRSS6,
TNF, TNFRSF13B, TNIP1, TSC1, TSC22D1, UCP2, UCP3, UMOD, UMODL1, UTS2, VDR, VEGFA, VKORC1, WRN
